protein quality control for misfolded or incompletely synthesized proteins
Macaca mulatta, Gene Ontology annotations

The chemical reactions and pathways resulting in the breakdown of misfolded or attenuated proteins.

Identifier: GO:0006515
Synonyms: degradation of misfolded or incompletely synthesized proteins; misfolded or incompletely synthesized protein breakdown; misfolded or incompletely synthesized protein catabolic process; misfolded or incompletely synthesized protein catabolism; misfolded or incompletely synthesized protein degradation; protein quality control (PQC)
Parent terms: is a protein catabolic process
Child terms with annotated genes: nuclear protein quality control by the ubiquitin-proteasome system (3); cytoplasm protein quality control (4); mitochondrial protein quality control (4)
Aspect: biological process
Evidence codes: IBA biological aspect of ancestor; IEA electronic annotation

Genes annotated directly (1):
- LONP1 (lon peptidase 1, mitochondrial): involved in, IEA; IBA

Genes annotated directly: involved in, IEA (7):
FBXL17 HDAC6 IRGQ LONP2 UBR4 ZER1 ZYG11B

Genes annotated directly: involved in, IBA (6):
- A0A5F8ALB9
- ATXN3 (ataxin 3)
- CLPP (caseinolytic mitochondrial matrix peptidase proteolytic subunit)
- LONRF2 (LON peptidase N-terminal domain and ring finger 2)
- MLEC (malectin)
- STUB1 (STIP1 homology and U-box containing protein 1)

Genes annotated directly: involved in, IBA; IEA (4):
- ANKZF1 (ankyrin repeat and zinc finger peptidyl tRNA hydrolase 1)
- YME1L1 (YME1 like 1 ATPase)
- SAYSD1 (SAYSVFN motif domain containing 1)
- OMA1 (OMA1 zinc metallopeptidase)

Further genes annotated to more specific terms (9):
- TMEM126A (transmembrane protein 126A)
- AFG3L2 (AFG3 like matrix AAA peptidase subunit 2)
- UBR5 (ubiquitin protein ligase E3 component n-recognin 5)
- RNF126 (ring finger protein 126)
- VCP (valosin containing protein)
- KLHL15 (kelch like family member 15)
- OXA1L (OXA1L mitochondrial inner membrane protein)
- AFG1L (AFG1 like ATPase)
- CUL3 (cullin 3)
